Phenotype: small molecule transport: increased (zinc(2+))
Species: Saccharomyces cerevisiae S288C
Database: Saccharomyces Genome Database phenotype annotations
Parent terms: is a small molecule transport: increased

Genes whose perturbation gives this phenotype (1):
- ZRT2 (low-affinity Zn(2+) transporter ZRT2): null, classical genetics, zinc-replete cells (grown in low zinc medium supplemented wi, in the absence of low affinity transporter, the high affinity transporter is induced PMID:8798516
